Organism: Homo sapiens
Source: Enrichr library Rummagene signatures
Set type: gene sets mined from supplementary tables of open-access papers
Resource: https://rummagene.com/

Labelled up (277):
ANPEP, ZBTB43, ZFP57, ASCC3, HCAR2, ACSL5, IL1A, BTN2A1, CD55, TRIP12, GHRL, SERPINB9, SDCBP, DYNLRB2, PASK, MRPL53, EDN1, RPL9, EPAS1, CCNQ, RNF113A, PBX4, A1CF, PSG7, ZFX,
NAB1, ZNG1C, CITED4, MYH14, CEACAM6, RPS7, DDX6, TNFAIP3, UBR4, KIDINS220, DOK5, RPRD1B, BLTP1, XCL1, RUBCN, RASGRF2, USP15, HCAR3, OSTM1, ZC3H11B, SERTAD1, PAIP2B, FAM209A, RASD1, LGALS2,
AP4B1, ZNG1A, TMEM59, SNX19, CAB39L, PLEKHG3, MEI1, WASHC2C, SOCS3, MR1, PSG3, CLEC4A, TMEM9B, CHRDL1, THNSL2, PSG6, ZMYM6, WASHC2A, DIS3L2, GPR4, MYO6, ATP5F1EP2, XCL2, MCF2L, RPL39,
HBP1, DIP2B, TLK2, VAC14, AKAP12, RPL31, SYNE1, IFI27L1, ATP6V0E1, RPS10, PIK3C2B, TOMM7, SSR4, TIMD4, PDLIM5, VASH1, ABTB2, IFI27, PMCH, FAU, ABCA1, APOBEC3F, CEACAM1, UBQLNL, IL6ST,
EPHA4, HDLBP, USP33, ZNG1B, USP28, TMEM256, TMCC2, SNED1, SAT1, RABGAP1L, TINF2, ZFAND6, TMSB10, PLEKHA6, APOBEC3B, HOPX, ID4, DUSP1, SAMD14, JCHAIN, RPL26L1, IFI27L2, NEU1, PPP1R14A, TGOLN2,
KLF6, FYRD1, NAV2, ORC6, DNAJC3, SSR2, CYB561, PHF11, PNPLA8, ANGEL2, RPS15A, EXOC1, DNAJB9, ARMH3, MACF1, LMO2, LRRFIP1, RHCG, IL1B, BTN2A3P, TMEM174, C1QTNF2, MYL6, WASHC3, B2M,
ZNF292, ERN1, SLAMF1, LRRC17, STK32B, COPS9, PTGS2, CTBS, ZNF251, RPS21, SELENBP1, KMO, AR, ATP5F1E, JAK2, CCT8, CPEB2, ZNG1E, CEACAM5, SAT2, NFKBIA, CCDC32, ADAMTSL1, OVCA2, STAT4,
CYB5R1, SCNM1, IDS, CHMP5, APOBEC3G, ATF3, TXNDC15, COMMD6, CGRRF1, ZNG1F, ZC3H11A, TTC3, RPL34, ZDHHC22, PSEN1, CCND1, APOBEC3H, TNIP3, BMP2K, MED9, MYCBP2, CLIP1, RBP4, CDC40, PSG9,
KLF4, UBE2J1, SELENOW, THBD, OTUD4, OTULINL, ATP6V1G1, NUDT22, MYO5A, TSPAN9, FOS, PMCHL2, IL6, HSPA5, TIGIT, MCL1, RNF19A, PIGT, SESN1, SSPN, XRN1, RALGAPA2, LY6K, ERICH1, MAP3K5,
MRPL54, RPL26, EDEM2, LONRF1, ERMN, CTNND1, HEG1, PSG8, DTNBP1, PSG4, PSIP1, RPL27, VAMP4, PCDHA1, CCDC93, TSPAN31, CYLD, NAA38, PSG1, MS4A14, NRXN3, WHAMM, PFDN5, NOD2, EPHA2,
APOBEC3D, DOCK11, KLHL5, TPST1, PMCHL1, CEACAM7, SDF2, BTN2A2, FAM209B, TSHZ2, PTGS1, ALPK1, EMC4, FMO3, LY96, ZBTB46, SPEF2, RPL36, ANKRD44, FIS1, OSBPL2, PLA2G4C, ABCB1, BIRC3, MAPK1IP1L,
ARID5A, DUSP23

Gene list: PMC4317839-cas0105-0537-sd6.xls-Table S3-A-Table S3-A Genes Up-Regulated In EBV DLBCL-E
Study: PMC4317839
